# regulation of lamellipodium morphogenesis

Organism: Homo sapiens
Source: Gene Ontology annotations
Aspect: biological process
Evidence codes: IBA biological aspect of ancestor; IEA electronic annotation; IMP mutant phenotype; ISS sequence or structural similarity

Any process that modulates the frequency, rate or extent of lamellipodium morphogenesis.

Genes annotated directly (3):
- CD44 (CD44 molecule (IN blood group)): involved in, IMP PMID:20962267
- PDPN (podoplanin): involved in, IMP PMID:20962267
- VIL1 (villin 1): involved in, ISS; IBA; IEA

Further genes annotated to more specific terms (8):
- ARHGEF7 (Rho guanine nucleotide exchange factor 7)
- ARPIN (actin related protein 2/3 complex inhibitor)
- CORO1B (coronin 1B)
- CORO1C (coronin 1C)
- ENPP2 (ectonucleotide pyrophosphatase/phosphodiesterase 2)
- KANK1 (KN motif and ankyrin repeat domains 1)
- RREB1 (ras responsive element binding protein 1)
- SRC (SRC proto-oncogene, non-receptor tyrosine kinase)

Identifier: GO:2000392
Parent terms: is a regulation of cell morphogenesis; is a regulation of lamellipodium organization
Regulates: regulates lamellipodium morphogenesis
Child terms with annotated genes: negative regulation of lamellipodium morphogenesis (2); positive regulation of lamellipodium morphogenesis (7)
